antibacterial peptide biosynthetic process
Homo sapiens, Gene Ontology annotations

The chemical reactions and pathways resulting in the formation of an antibacterial peptide.

Identifier: GO:0002780
Parent terms: is a antimicrobial peptide biosynthetic process; part of antibacterial peptide production
Child terms with annotated genes: biosynthetic process of antibacterial peptides active against Gram-negative bacteria (1)
Aspect: biological process
Evidence codes: IMP mutant phenotype

Genes annotated directly (2):
- KLK7 (kallikrein related peptidase 7): involved in, IMP (has input CAMP; occurs in keratinocyte; occurs in zone of skin) PMID:17012259
- KLK5 (kallikrein related peptidase 5): involved in, IMP (has input CAMP; occurs in keratinocyte; occurs in zone of skin) PMID:17012259

Further genes annotated to more specific terms (1):
- ELANE (elastase, neutrophil expressed)
